Genomic Instability
Homo sapiens, DisGeNET, curated associations

UMLS: C0919532
Class: Cell or Molecular Dysfunction

Associated genes (5):
- CCND1 (cyclin D1): score 0.30; CTD; 1 papers
- SULT1A1 (sulfotransferase family 1A member 1): score 0.30; CTD; 1 papers
- SIRT1 (sirtuin 1): score 0.30; CTD; 1 papers
- FBXW7 (F-box and WD repeat domain containing 7): score 0.30; CTD; 1 papers
- SPRTN (SprT-like N-terminal domain): score 0.30; CTD; 1 papers
